Gene list: nonepidermolytic palmoplantar keratoderma(DOID:0050428)
Species: Caenorhabditis elegans
Database: WormEnrichr library Human Diseases from WormBase 2018
Set type: genes linked to a human disease

Genes (10):
- ifd-1 (Intermediate filament protein ifd-1)
- ifd-2 (Intermediate filament protein ifd-2)
- ifa-1 (Intermediate filament protein A;Intermediate filament protein ifa-1)
- ifb-1 (Intermediate filament protein ifb-1)
- ifc-1 (Intermediate filament protein ifc-1)
- mua-6 (Intermediate filament protein ifa-2)
- ifb-2 (Intermediate filament protein ifb-2)
- ifa-3 (Intermediate filament protein ifa-3)
- ifc-2 (IF rod domain-containing protein;Intermediate Filament, C;Intermediate filament protein ifc-2)
- ifa-4 (Intermediate filament protein ifa-4)
